Set: protein refolding
Species: Homo sapiens
Database: Harmonizome dataset GO Biological Process Annotations 2015
Description: The process carried out by a cell that restores the biological activity of an unfolded or misfolded protein, using helper proteins such as chaperones. (Gene Ontology, GO_0042026)
Link: http://amigo.geneontology.org/amigo/term/GO:0042026
Set type: biological process

Genes (20):
- DNAJA4 (DnaJ heat shock protein family (Hsp40) member A4)
- DNAJA1 (DnaJ heat shock protein family (Hsp40) member A1)
- HSPA1L (heat shock protein family A (Hsp70) member 1 like)
- FKBP1A (FKBP prolyl isomerase 1A)
- BAG1 (BAG cochaperone 1)
- HSPD1 (heat shock protein family D (Hsp60) member 1)
- HSPA8 (heat shock protein family A (Hsp70) member 8)
- ST13 (ST13 Hsp70 interacting protein)
- DNAJC7 (DnaJ heat shock protein family (Hsp40) member C7)
- HSPA6 (heat shock protein family A (Hsp70) member 6)
- HSPA2 (heat shock protein family A (Hsp70) member 2)
- PTGES3 (prostaglandin E synthase 3)
- DNAJA3 (DnaJ heat shock protein family (Hsp40) member A3)
- DNAJA2 (DnaJ heat shock protein family (Hsp40) member A2)
- HSP90AA1 (heat shock protein 90 alpha family class A member 1)
- DNAJB1 (DnaJ heat shock protein family (Hsp40) member B1)
- DNAJB2 (DnaJ heat shock protein family (Hsp40) member B2)
- B2M (beta-2-microglobulin)
- DNAJC22 (DnaJ heat shock protein family (Hsp40) member C22)
- FKBP1B (FKBP prolyl isomerase 1B)
